Compounds and their targets, DGIdb
Organism: Homo sapiens
Each line gives the genes, then the name.

SLC5A2 (inhibitor; ChEMBL, GuideToPharmacology); SLC5A1 (inhibitor; GuideToPharmacology) -> BEXAGLIFLOZIN
SLC5A2 (inhibitor; ChEMBL, GuideToPharmacology); SLC5A4 (TTD); SLC5A1 (inhibitor; GuideToPharmacology) -> ERTUGLIFLOZIN
SLC5A2 (inhibitor; ChEMBL, GuideToPharmacology, TdgClinicalTrial); SLC5A1 (inhibitor; GuideToPharmacology); SLC5A4 (TTD) -> CANAGLIFLOZIN
SLC5A2 (inhibitor; ChEMBL, GuideToPharmacology, TdgClinicalTrial); SLC5A1 (inhibitor; GuideToPharmacology); SLC5A4 (TTD) -> DAPAGLIFLOZIN PROPANEDIOL
SLC5A2 (inhibitor; ChEMBL, GuideToPharmacology, TdgClinicalTrial); SLC5A4 (TTD); SLC5A1 (inhibitor; GuideToPharmacology) -> IPRAGLIFLOZIN
SLC5A2 (inhibitor; ChEMBL, GuideToPharmacology, TdgClinicalTrial); SLC5A4 (TTD); SLC5A1 (inhibitor; GuideToPharmacology) -> EMPAGLIFLOZIN
SLC5A2 (inhibitor; GuideToPharmacology); SLC5A1 (inhibitor; GuideToPharmacology) -> REMOGLIFLOZIN
SLC5A2 (inhibitor; GuideToPharmacology); SLC5A1 (inhibitor; GuideToPharmacology) -> TOFOGLIFLOZIN ANHYDROUS
SLC5A2 (inhibitor; GuideToPharmacology); SLC5A1 (inhibitor; GuideToPharmacology) -> SERGLIFLOZIN
SLC5A4 (TTD) -> AVE-2268
SLC5A4 (TTD) -> RG7201
SLC5A4 (TTD) -> BI-44847
SLC5A4 (TTD) -> EGT-0001474
SLC5A4 (TTD) -> Remogli ozin-etabonate
SLC5A4 (TTD) -> Dapagliflozin Propanediol; Saxagliptin Hydrochloride
SLC5A4 (TTD) -> SaxaDapa FDC
SLC5A4 (TTD); SLC5A1 (inhibitor; ChEMBL, GuideToPharmacology, TTD, TdgClinicalTrial); SLC5A2 (inhibitor; ChEMBL, GuideToPharmacology, TdgClinicalTrial) -> SOTAGLIFLOZIN
SLC5A4 (TTD); SLC5A2 (inhibitor; ChEMBL) -> YM-543
SLC5A4 (TTD); SLC5A2 (inhibitor; ChEMBL) -> TOFOGLIFLOZIN
SLC5A5 (TTD) -> Ad5CMV-NIS
SLC5A7 (DTC) -> 2-(1-PHENYLETHYLIDENE)HYDRAZINECARBOXIMIDAMIDE
SLC5A7 (DTC) -> BETAINE ALDEHYDE CHLORIDE
SLC5A7 (DTC) -> P-IODOCLONIDINE HCL
SLC5A7 (DTC) -> E1001
SLC5A7 (DTC); ADRB2 (DTC) -> FENOTEROL HBR
SLC5A7 (DTC); GLP1R (DTC) -> MAGNOLOL
SLC5A7 (GuideToPharmacology) -> [3H]HEMICHOLINIUM-3
SLC6A1 (DTC); SLC6A3 (DTC); SLC6A2 (DTC) -> HINOKININ
SLC6A1 (TTD) -> METADOXINE
SLC6A1 (inhibitor; ChEMBL, GuideToPharmacology, TEND, TTD, TdgClinicalTrial); ABAT (TEND, TdgClinicalTrial) -> TIAGABINE HYDROCHLORIDE
SLC6A1 (inhibitor; GuideToPharmacology) -> NNC-711
SLC6A1 (inhibitor; GuideToPharmacology); SLC6A12 (inhibitor; GuideToPharmacology) -> (S)-EF-1520
SLC6A12 (inhibitor; GuideToPharmacology); SLC6A1 (inhibitor; GuideToPharmacology) -> (R/S) EF-1500
SLC6A12 (inhibitor; GuideToPharmacology); SLC6A1 (inhibitor; GuideToPharmacology) -> (R)-EF-1520
SLC6A19 (inhibitor; GuideToPharmacology) -> INHIBITOR E4
SLC6A19 (inhibitor; GuideToPharmacology) -> CINROMIDE
SLC6A19 (inhibitor; GuideToPharmacology) -> INHIBITOR CB3
SLC6A19 (inhibitor; GuideToPharmacology) -> INHIBITOR E18
SLC6A2 (TEND, TdgClinicalTrial) -> GUANETHIDINE
SLC6A2 (TTD) -> Desvenalfaxine succinate
